Organism: Schizosaccharomyces pombe
Source: PomBase single-locus phenotype annotations

Genes whose perturbation gives this phenotype (1):
- asp1 (inositol hexakisphosphate kinase/inositol pyrophosphate synthase): asp1-H397A (amino_acid_mutation, Not assayed or wild type, Substance quantification) PMID:38940614; asp1(1-385) (partial_amino_acid_deletion, Not assayed or wild type, Substance quantification) PMID:38940614; asp1(1-492) (partial_amino_acid_deletion, Not assayed or wild type, Substance quantification) PMID:38940614

Phenotype: normal cellular 5-IP7 level
A cell phenotype observed in the vegetative growth phase of the life cycle in which the amount of 5-diphospho-1D-myo-inositol 1,2,3,4,6-pentakisphosphate (5-IP7) is normal (i.e. indistinguishable from wild type).
Identifier: FYPO:0008285
Parent terms: is a normal cellular myo-inositol level
